# regulation of macrophage differentiation

Organism: Homo sapiens
Source: Harmonizome dataset GO Biological Process Annotations 2025
Set type: biological process
Association: gene-biological process associations from curated gene annotations
Measurement: association by literature curation

Any process that modulates the frequency, rate or extent of macrophage differentiation. (Gene Ontology, GO_0045649)

Genes (17):
ADIPOQ, C1QC, CALCA, CASP8, CSF1, FADD, HSF1, ID2, IL34, INHA, INHBA, LIF, PF4, PRKCA, PTPN2, QKI, RIPK1

Link: http://amigo.geneontology.org/amigo/term/GO:0045649
